Disease: familial hyperinsulinemic hypoglycemia 7
Species: Xenopus tropicalis
Database: Alliance of Genome Resources disease annotations
Description: A hyperinsulinemic hypoglycemia characterized by autosomal dominant inheritance of postexercise hypoglycemia with marked hyperinsulinism that has material basis in mutation in the SLC16A1 gene on chromosome 1p13.2.
Identifier: DOID:0070214
Synonyms: EIHI; exercise-induced hyperinsulinemic hypoglycemia; exercise-induced hyperinsulinism; HHF7; hyperinsulinism due to monocarboxylate transporter 1 deficiency; hyperinsulinism due to SLC16A1 deficiency
Parent terms: is a autosomal dominant disease; is a hyperinsulinemic hypoglycemia
Evidence codes: IEA electronic annotation

Associated genes (2):
- slc16a1 (solute carrier family 16 member 1): implicated via orthology, IEA based on SLC16A1 (Hsa)
- ctns (cystinosin, lysosomal cystine transporter): implicated via orthology, IEA based on ERS1 (Sce)
